HCC70
Homo sapiens, Harmonizome dataset Heiser et al., PNAS, 2011 Cell Line Gene Expression Profiles

disease: primary ductal carcinoma (Cell Line Ontology, CLO_0003658)

Set type: cell line
Association: gene-cell line associations by differential expression of gene across cell lines
Measurement: gene expression by microarray

High expression (1849):
CHST6, CFI, ALPL, SRD5A1, SERPINB9, SV2C, DMBT1, KCNJ16, APOL3, TGM5, CD38, GFI1, SLC39A2, C4A, NR1H4, PLCXD3, CP, AIM2, KLHDC7B, GBP6, GBP4, H6PD, LYPD5, OR9G1, PELI2,
CHL1, DDIT4L, KCND2, APOL1, RARRES1, FAM131C, TACR3, CYP2E1, HES4, TMEM140, PLSCR2, HACD4, RTP4, CLDN16, STX19, LGALS13, E2F2, PRTFDC1, ZNF774, CD74, GRIK3, TAPBPL, AQP4, PSMB9, NLRC5,
CCL5, SERPINB4, NPHP4, TRAF7, PLCG2, ARHGEF19, MYH14, PRLH, PARP12, IL15RA, TPPP, SRPX2, CD14, C1QL2, TMEM51, VLDLR, CIITA, ARHGEF10L, AGTRAP, CYP21A2, MLLT3, NOTCH3, TRPM6, PDZK1IP1, ARPC5,
STRA6, DTX3L, CEACAM19, GUCA2B, DOCK8, OR1F1, CLEC1A, PRSS27, TSHZ2, TTLL7, MAP3K13, FYB1, PSMB10, HERC5, TCN2, BTN3A2, SLC6A12, BCL2L14, GRAMD1C, RHBDL2, B2M, TRIM64, OR10H1, SLC6A2, DAP,
MAP3K6, PRKY, IFITM1, PARP9, MTRR, PALMD, PARD3, HIBADH, GBP3, KCNJ5, SMARCA2, ADM2, ARG1, FLT3LG, LPO, RNF186, FES, QSOX1, APOL4, ATP6V1A, CHMP5, DMRTB1, GBP7, SUMF2, SERPINB1,
PLAA, OXCT1, GCHFR, DYSF, CX3CL1, MORN1, CD180, PARP14, MFSD1, EML2, PIGV, FRMPD3, DDOST, AKNA, SLC6A9, PARP10, SVOPL, NMB, TNFAIP2, BTN3A3, STX12, MVD, TMEM38A, HLA-F, PTGFRN,
BIRC8, DENND11, TNFRSF14, ETV7, TNFRSF11A, REC8, TMEM182, MX1, SAMHD1, RHOV, SLC28A3, GNRH2, CCL21, PRKX, NR2C2, ISG15, IFIT3, LY75, PLA2G2A, OR1M1, RUNX3, CTSS, PTPN22, ALDH1A1, TLR1,
CHST9, RSAD2, PTPRZ1, ADAMTS10, OLFM4, TRIM17, HINT2, ACTL8, ITPRID1, CD207, HPSE2, SEC16B, FBXO2, KCNJ2, TLR7, RHO, IL15, KLK14, IL36R, PLSCR4, NDRG2, PLA2G5, RIMBP2, CDKN2A, LGALS9,
ZDHHC1, CALCB, THNSL1, SP4, CDKN2B, LEMD1, PPARA, CASP10, YBX2, CCNY, PIGZ, IFI6, OAZ3, GRAP2, PCSK9, GABRP, ECE1, CDC42EP1, SLC34A2, FGF23, BTN3A1, HEY2, FILIP1, AFP, SHB,
NTNG1, SEMA5B, KLHDC8B, HMGCL, PLA2G4A, ABI1, GMIP, ZIM3, RDH10, IFI44, RAI14, BTC, STX10, LINGO4, NMBR, CIB2, LTB4R, MAP3K8, TMEM143, CA13, IFI44L, HCST, IFIT2, PHF13, SCD5,
STRN4, TACSTD2, CD200R1, RIGI, MRGPRD, PAM, LBX1, XK, HYAL4, MBP, TMUB1, SAMD9L, TSHB, EXOC3, APOL6, ISLR, IGFBP3, ARPC1B, ZMIZ2, FBN3, MELTF, TTLL4, OASL, PLSCR1, MED18,
MVP, TTC22, CIMAP1C, OR1B1, IFI27, SV2B, ENOX2, USP18, TMEM17, SERPINA3, GBP2, HCP5, XRN1, RASGEF1B, SHKBP1, OAS3, TTLL2, SDF4, TAP2, HSD11B2, TNFSF12, SLC7A3, SLC16A11, MARCKSL1, TMCO4,
DCHS2, SH3BP2, NSUN4, SLC5A2, ATP1B1, MAS1, ASGR2, VANGL2, IFI16, ZBP1, PIK3CB, SREBF2, C1QTNF2, GPR37, NIPBL, FCN3, VASP, SSBP3, HDAC5, TBX6, KRT9, ZMYND15, PLD1, B4GALT5, TFG,
OR4K13, TRIML1, AGRN, VMA22, AKAP4, ZNF608, TMPRSS11A, PNLIPRP1, NXPH4, WNK2, MELK, COQ8B, SPP2, EPHB1, TCF7, ANKRD13C-DT, TAPBP, TNFSF10, NBL1, CRB1, CD72, ETV6, TTYH1, SLC30A2, PAQR6,
BCL6, WNT2B, USP41P, GTPBP1, PDHA2, RCC2, BCL11B, GDF9, ST3GAL6, HIC1, CHI3L1, IHH, FGF17, DAND5, ZNF362, PIGR, OAS2, IRX6, RORC, PROM1, HIVEP3, CARHSP1, ATP2B2, LRRC4C, PLXDC2,
SERPINB3, MIA, CASP1, CRHR1, ACR, WNT11, SPON1, FBXO44, CALB2, TCN1, TMOD1, TBC1D23, NOD1, IL17B, TERT, PMCHL2, GPR146, COG4, RAB33A, SSPN, USP26, RASAL1, MXI1, CD1E, EDNRB,
MCHR2, OPRPN, ADGRG5, IFIT1, OR10A5, CHIA, UNC5C, CXCL11, CXCL10, ATP2C1, TNFSF11, MPDZ, CKLF, OR4C3, GNE, CAPNS1, GLIS2, LSR, KRTAP19-4, P3H2, CA11, SLC6A14, GPRIN3, RASIP1, PKMYT1,
KLHL9, RASSF5, SLC6A20, GUCY1A1, DHDH, RIPOR1, CASP9, PSMB2, CXCL16, CLEC4F, INTS1, FBH1, AMT, CXCL5, OSTF1, ARRDC2, POU4F2, PRKAR2B, ALLC, MR1, RASAL2, KCNK7, OPTN, LYN, SLCO3A1,
ACE2, PHETA2, OR7G1, PROM2, CCL28, IRF1, KRT4, LYNX1, DUSP29, SH2B1, CLEC4C, KCNJ10, UNC93A, HOMER2, KLRD1, CATSPERT, IDH1, CARD6, EPHB2, TRIB2, SEPTIN1, GOLPH3, TBC1D10A, TTC33, CLEC10A,
ESRRG, BATF2, PLAAT4, RAB27A, ZNF148, ABHD8, MON1B, HES2, GFRA3, PJA1, LGR6, FLOT1, CCDC17, ST8SIA1, CHRNG, PTPRF, OTOS, TREML2, SLC17A4, DHCR24, SMPX, LOH12CR2, OR4C16, HSPA6, IFIH1,
BST2, COQ9, ZBTB20, TFEB, CHMP1A, ST8SIA3, ATP13A2, SLC60A1, KLK4, TMCO6, WDTC1, GIPC2, PLA2G3, ZDHHC18, ATP6V1B1, SERPINB2, SLC44A3, STYK1, APOA4, DNASE2, SEMA3E, RCSD1, NFAM1, ZBTB17, PAEP,
CD37, SLC35C1, ST6GALNAC4, LRRC8D, CYYR1, CALHM6, TLN1, AP2M1, GUCY1B1, IFI35, PXMP2, SDS, EPB41L1, HDAC10, FAM50B, MSRB2, GPR157, POT1, PRSS36, QPRT, ST6GALNAC5, FAM43A, OSM, CHIC2, PIGO,
HACL1, PRKAA1, GNB1, WNT2, PIGT, CMYA5, TMEM54, B4GALT1, FOXC1, TLR3, GCKR, STEAP4, JAK1, FBXO40, CLEC7A, ADCYAP1R1, CREM, CD79A, COXFA4L2, KRT77, MMD2, KCNS2, PDLIM3, CEPT1, CPNE2,
MAP7D2, RPS6KA1, SLC5A7, GBP1, ACSL5, LRRN2, CCDC102B, KLK7, TAS2R8, OTX1, BBOX1, SCIN, TBX19, PCDHB8, ATP6V0C, EPSTI1, SLC4A4, TF, HEPH, SERPING1, TNS1, ATP13A5, SFRP4, OR6B3, OR4K2,
PCDHGB3, WFDC5, NTRK1, PLA2G7, HTRA4, RTP2, ARHGAP6, IBSP, GFOD1, PRKCE, LTBP3, AARS1, HLA-DPB1, HLA-B, DCST2, AMOT, ZMYND11, SPATA21, HDAC9, ADAM28, CPNE5, WFDC3, NPTN, NWD1, MUC20,
FATE1, METTL27, FKBP6, KRT16, H1-10, LRRC36, SYNGR1, SLC7A14, DHX58, LCN2, NCOA7, SLC15A2, SLC17A3, SIX5, TRADD, PLEKHG1, SLC39A8, PYCR2, RHCG, IGLV4-3, SIRPD, STAT1, TNFRSF18, SNX12, AHDC1,
PLA2G2D, GARIN6, HERC6, FAM76A, SCPEP1, APP, TBC1D24, TMC4, CASP14, HDAC1, CD82, MAP3K5, SLC13A5, YIPF2, TMIGD2, MTAP, GRIN2B, GRHPR, FGA, CC2D1A, LAMP3, PEX14, CLLU1-AS1, HLA-DRA, ERP27,
OR52R1, APOA2, CYS1, FETUB, TCF21, PTER, CHAT, DKK4, PPP2R3A, TOPORS, OR6K6, RNASE6, B4GALNT3, POMC, LAP3, CRYAA, OAS1, FCRL5, PPEF2, ANKMY2, CCDC126, UNC5CL, ZNF662, CCL11, SKAP2,
LMOD3, KRT35, DHRS3, MATN4, DCLRE1C, TSPAN6, KCNK18, GPBP1L1, BBS2, EPHB6, FLRT1, VSNL1, EPX, ELF4, SAMD9, DCTN3, TLR6, OR5AU1, TBC1D22B, HTR1D, ADGRA2, JRKL, CEACAM1, CALCA, NSDHL,
RNF11, NIBAN1, FGD2, KRT23, FAM124B, FANCG, SH3BP1, SMC1B, NADK, ADH4, TDRKH, SORT1, PRSS16, PLPP3, UBE2R2, CHRNB3, CRYBG2, XCR1, ZNF536, SEMA6A, STOML2, YIPF7, UBAP1, ARHGAP18, ZMYM4,
BID, H2BW1, KCNAB2, TMEM132D, KERA, ART4, B3GALT6, DNM2, MMP7, CAPG, KLF1, RHOXF1, GNG13, SACK1E, ISL2, CDH24, KRTAP17-1, TRIM38, TULP1, SCNN1D, AACS, HTR3B, KBTBD2, WFDC2, VAC14,
HTR2C, WNT5B, LCE2A, CARTPT, SPSB3, PTCHD1, TMED4, APBA1, FOXD3, COL18A1, INHBE, CDH3, FURIN, VWA1, MOGAT2, RRAS, NRL, VWA2, SLC28A1, TFR2, TSPAN2, OR52K2, SLC27A1, RPH3A, NMI,
GRIA4, PLAAT1, FXYD1, BRD9, COPZ2, SERPINB10, PDCL2, ESAM, PI15, ART3, MAGEA4, RETNLB, CTSH, OR4D1, CHST12, HORMAD1, CA3, FAM131B, ALDH1L2, CRYGD, PDE9A, LITAF, COX7A1, CADM4, KRTAP9-3,
CTRL, CSK, TRGV3, ADCY7, OR2F1, PDGFRA, CLIC5, KLC4, HSD3B7, MAPK11, MMP26, ADGRG4, FAF1, ARSA, MEGF8, MIOX, TBC1D1, IFIT5, NLRP1, OR2Y1, GIPC3, ZCCHC7, EYA2, PRPH2, CACNA1E,
TEX13B, COL9A1, CRYAB, GCK, OCEL1, TMEM125, RAVER2, CLRN3, MYH6, GIMAP4, PNOC, GLG1, ZBTB5, LSM4, CHODL, ATP7A, LTF, OPTC, EAF1, OR13A1, UBTD1, OR4F6, DCST1, DNM1, RCAN2,
HSH2D, DES, TMEM44, OR10W1, TTC29, GBA3, PDK3, CTNNA2, AMIGO1, RSPO1, OR10G6, PPP1R2C, MMP11, OFCC1, FGF14, CYGB, SVIL, OR4F15, CYP27C1, MAML2, FBXO6, TAF6, RXFP4, BACE2, TRAFD1,
NHSL3, FAM43B, TDRD7, PAX5, CYB561D1, FCSK, OR2L1P, OR8H2, RARB, MAPRE2, ORM1, C1QC, CLDN7, HCFC1R1, ADA, PNPLA3, AMFR, ID4, PEX6, REG3A, TRIM42, BARX2, ARHGAP30, IER5, VSTM1,
TAGAP, RIMS3, SIPA1, GAS2L2, ADH1A, PNPLA5, OR4F4, PAX1, PAQR4, NOX3, ELF3, CACHD1, RIPK4, SMIM43, RNPS1, DPP4, DNASE1L1, CA1, GMPR, PRL, PAIP2B, NXT2, CD47, OR1L1, TCF20,
ARHGAP21, TCP11, TLR5, CLCNKA, C3, CLCN1, TBR1, C1RL, KLHDC8A, C1S, SPEN, PCSK5, COMMD2, TMPRSS2, WFDC12, HTR3A, DNAL4, OLFML1, ATP6V0D1, FRK, NPY5R, AUH, NR6A1, HOXA1, PEF1,
TMEM42, MEF2C, LRRC4, APOL2, S100PBP, NRGN, STING1, STAT2, LRRC32, WARS1, CYP27A1, LCN8, TRABD, CCT8L2, FCGR3A, DLGAP2, SLAMF1, LAMA4, IL4I1, CYBB, FOXO4, AVPR2, RERG, HOXA10, PADI6,
KRT26, TJP2, PUM1, FCAMR, MME, IGKV4-1, CHRNA6, PLS1, SLC8A3, CEP70, GFOD2, DDC, ZBTB12, DIRAS3, PLEKHF1, PTPN18, RGSL1, HES5, LDHD, EXOC3L2, IGLV7-46, SLFNL1, GLYATL2, AGT, KCNA3,
IL2RG, GJE1, TAGLN2, GPR151, CASP5, MARCO, HDGF, RNF38, NPR2, ADAMTS4, OR2AK2, HDLBP, APOL5, SFTPB, TNNC1, PSIP1, PAGE3, PI16, CD2, APBB3, TLCD4, OR7D4, SMYD1, RGMA, GRIN3A,
ARHGAP12, BMP3, FIGNL1, KRTAP10-7, TMEM59, DTNB, GJC1, BST1, KRTAP19-6, SOS1, ASF1B, CATSPER2P1, DAPK1, SESN3, TXNDC8, C2, CDIPT, PLVAP, KCNJ9, CEACAM4, ORM2, OR7G3, GPA33, GIMAP8, RTN4RL2,
PKHD1, EIF2AK2, TMEM102, GDF5-AS1, GH2, RCAN1, RFXANK, ZC3H6, CLDN18, WDR88, DHFR2, JAK2, ACBD5, TSGA13, CCDC33, IL33, CHI3L2, DPYD, SLC5A1, RIN3, SLC6A7, USP44, OMA1, DHH, AP1B1,
OR1A2, POU2F3, NFATC2, IL22RA1, DEF6, SH2D6, SMPDL3B, KLK10, RIPK3, KLHL25, TACR1, SHC3, HLA-J, SERPINF2, SLPI, DEFA5, TMEM107, LYPLA2, TMEM160, PARS2, SPINT3, BCL2L10, SLC26A9, RBM23, PRSS22,
WDR31, IFITM3, WDR64, PAPPA, MUC7, MOV10, FXYD2, CTF1, IVL, PPP1R14C, FKBP8, CXADR, SCRT2, AIFM3, PGD, OR5H14, LRRC8B, EXOC4, KLHL31, SLC38A3, SPNS3, BRDT, ENPP4, THNSL2, PRKACG,
TSPY2, OR5T2, VILL, GLIS3, HLA-DRB1, SELENON, OSBPL3, MESP2, LGALS12, CUL2, RNF128, EFNA5, FAM3A, OR51I2, KLK5, SST, CYP11B2, PCK2, SLC25A34, FBXL19, SOSTDC1, PPL, GABRG1, BTD, PRKACB,
DAB2IP, LIM2, TPRX1, SH3TC2, GBA2, KRTAP3-1, IL17A, ATP6V0B, ACADM, HAPLN4, GRM7, RHAG, MAZ, SFT2D2, RAP1A, SP110, OR10A2, PGLYRP1, APOC3, PI3, GPR150, PLEKHG6, SPATA16, CPOX, PGK2,
CES3, UNKL, RPIA, NR1H2, CLDN19, SPTBN5, SLC2A11, ASMT, WDR24, PPARGC1A, SKAP1, SLC2A7, SPIN4, CMTM6, KCNK10, NUP93, DMRTC2, IL9, DBNDD1, CEP72, RPP25, GALNS, UBE2L6, CCDC127, EIF4G3,
PKLR, TYRL, DBNL, TBC1D8B, IQGAP3, IFNK, GRIK5, OR8I2, CNGB1, LONRF3, SGCA, USP33, WDR59, ZFPM1, SAA3P, POMGNT1, INPP5B, OSMR, GUCY2C, TMEM39B, SPINT1, BRD10, ADH1B, PRSS8, LRAT,
CNN3, CBFB, NAGLU, NDST3, TEAD2, PAQR9, CENPM, FBLIM1, TKTL2, DHRS1, FGR, KCNE1, PAX4, HSPA2, LRG1, SACK1F, ACTL6B, PRR14, DEFB121, B9D2, SLCO4C1, DEFB1, PF4V1, ZNF213, BANP,
MEGF11, CA9, CRH, CACNG7, OTOA, GABRA2, TRPC7, HSD11B1L, LYPD1, ZNF804B, GRM6, CRP, GPR19, NTRK2, FHL3, FGF21, HSD17B3, SNAI1, DBP, LAMB2, RRAGA, RCAN3, PABIR3, PLA2G4D, GDF7,
RHD, SIRT5, ASB4, SYCP3, ASL, PTCRA, GFRAL, MLLT10, PDE6H, PEX10, HPCA, TRIM22, CLDN8, AHCYL1, OR51D1, CCNP, YEATS2, PICK1, HP1BP3, HNF1A, BTK, DHDDS, BHMT2, TAS2R40, MMP13,
AIPL1, FGF6, PIGK, PRTN3, NUDT1, BATF, GPX6, KIT, KCNC4, KARS1, FASTKD3, PELI1, PADI4, GLP1R, SLURP1, S100G, RBPMS2, MSGN1, RSU1, CDKN2C, PAPPA2, GSTA2, RNPEPL1, ERMP1, GGA1,
CNDP1, NCR2, SLC11A1, SOX17, SEPTIN3, LEFTY2, ANGPTL7, SLC16A7, DUOXA2, GPR62, SOX9, IL12B, SLC22A3, CD58, RGS14, NSUN2, UPB1, MX2, MED15, RPN1, AMN, MYO10, CRYBB3, P2RX3, PRAMEF1,
LIPI, LRRTM2, FCAR, CDKN2D, CBLC, SLC6A5, XIRP2, KCNG3, ALPK1, GPR32, CKAP4, CLDN10, PCDHGA2, NPR3, KRTCAP3, OR9Q1, TMEM92, ZNF747, OR2T2, TM4SF1, SORBS1, FADS6, CAMK1D, CXCR3, PLA2G12B,
NPPC, PACSIN2, SBF1, TSPAN10, KRTAP13-4, NFASC, CCDC27, NUDT2, HOXC12, TRIM14, OTX2, CYRIA, ENTPD3, AMH, C6, CIDEA, OR4K1, DCPS, LDHAL6A, B3GNT7, IL7, SLC2A9, ACE, ATP6V0D2, DCLK3,
SLC16A13, ARID1A, RBM17, FCMR, MAGEC2, ASTE1, ADAT1, SLC25A43, SLC22A10, ANTXR1, EPHX1, PCDHB12, SCT, XKR8, NCF1, JOSD1, NEBL, SPC24, YARS1, ACVRL1, ZC3HAV1, ESPNP, TIGD7, CAGE1, HTR3C,
TAX1BP1, KY, DVL3, RCC1, CD3G, ZSWIM4, UPK2, ATOH1, DRD5P1, TRIM2, NR4A2, ABCD3, GPX5, CD6, WBP2, DBNDD2, NOTCH4, GNLY, LIMD2, ANGPTL6, FMR1NB, AZU1, CD84, KIF21B, IKBKE,
DNASE1L2, PCTP, TSEN34, SLC22A13, NOTCH1, MYBL2, DNAH6, SYTL4, KEL, TCIRG1, LRRCC1, CTBS, PIGC, MAPKAPK2, TCEA3, STEAP2, KRT71, PLEKHN1, CPLX4, APOBEC4, CXCL9, LEP, RPP38, FKBP9, FGL2,
ZNF114, HDAC8, FHAD1, UROC1, NHLRC1, CYP1A2, PROP1, MASTL, SCP2, IRAK1, TMBIM1, DENND2D, HAND2, KLRC4, CLPTM1L, MAPK12, RHEBL1, LHX9, SIN3B, KCNN4, EFHD2, ADCY3, ACSS2, TSPO, APOLD1,
ELMO3, CHST4, KLRB1, CNNM1, KCNQ4, OR5D14, TMPRSS12, PBXIP1, AQP10, SLC12A6, EMD, ERAS, PDZD2, DEFB116, UBE2E1, ZDHHC9, WASF2, PDE4C, ZNF132, GRIA3, CD8B, DRC9, TBX22, SOX14, MARCHF6,
RAB43, TMPRSS13, CLEC4G, PDIK1L, HIF3A, RD3, SEPTIN4, TLL2, NUDT21, IDI1, SH2D3C, TAS2R42, GALT, GMNN, ZNF474, ENPP5, RHOC, MC3R, PRPS2, PADI2, ZNF646, LHX3, CDK10, HBZ, TDRD10,
SLC49A4, TRARG1, NAALADL2, GPAA1, DRD4, H2AC25, KCNG2, TNR, BARHL2, ADGRG1, PML, CEP57, HOXB8, ITGB6, LIMK1, SIAE, MIER1, LILRA3, PGM1, KRT27, ITPR3, AMMECR1, OLFM3, BIRC7, OTOF,
AKR1C3, POLR3GL, HDC, TEDDM1, DENND4C, OPHN1, OR8K1, ZMYM3, VPREB1, DUSP18, SF3B3, ANXA4, SPINK1, HMCN2, GPHB5, OR56A1, USF2, GNB2, AKR1C4, BTBD8, HYAL2, IRF2, RPA3, GSTK1, USH2A,
WAC, CCIN, GABRE, THRA, RAB4B, IL27RA, DNASE1L3, HDHD3, IGLV5-48, DPP6, TTLL1, MED25, IMPG1, ANP32E, PCBP3, DCC, SLC46A3, SLC35B3, GCM1, NGB, OR6C6, COTL1, FAM78B, AMPD2, CUZD1,
UTS2, CORT, EPB41, IRX3, CCDC28B, PKDREJ, PIWIL3, MYL7, TIPE2, SLC4A9, CELSR2, CFAP100, FAM107A, LRRC52, GPR152, PODXL, SLC12A7, CLDN1, YTHDF2, OPCML, ATP2A1, SECTM1, GPR132, RAB42, OXT,
GALE, NFKBIZ, ITLN2, NOXO1, COL11A1, ADAM15, FNDC3B, OR2S2, DCUN1D1, RNF26, KRT28, GPSM3, OR11H4, MED12, MPG, MUC4, TSHR, COL22A1, WWP2, NCK2, SFTPC, OTOP2, EPO, FFAR1, TSSK6,
SPINT2, SIGLEC11, DYRK3, VPS28, OR6N2, UMOD, ASB14, FCN1, TMCO2, CADPS, ZDHHC19, AQP12A, AGTR2, KCNAB1, NPL, PTPRH, CNOT1, F2, AGMAT, SP100, PCDH1, PHKA1, SEZ6L2, FOXD2, DLK1,
KIAA1217, HSPA1L, SEPHS1, KIAA2013, CNBD1, IL12RB2, RHPN2, OR2F2, FZD9, ACSL1, VTCN1, FUZ, H2AC13, KNG1, ADAD1, NECAP2, ADGRL2, POU2AF1, VCX2, RAB11B, ESPN, SLC25A40, XAGE3, CTTNBP2NL, AZGP1,
SYT17, HOXB1, TSC2, STOML1, POLE4, GSTA1, PRDM13, ALX3, SAMD1, TNC, RLBP1, SEPTIN6, MRPS25, KRTAP21-2, OTUD6A, CCKBR, MIP, DOK2, SHF, ADAR, SDHA, OAF, KLHL6, ZNF76, MAP2K1,
HLA-DOB, NIPSNAP1, MYO5B, PIK3R3, MTPN, MARCKS, ARHGEF16, CHAC1, CLTA, TBL3, INSL3, SMU1, LDAF1, COL25A1, IL10, NFAT5, ANKH, DCAKD, CTSG, AUTS2, IRAG1, NCF1C, ISG20, GMFG, OR13C2,
CD1D, GIMAP2, EFNA3, SAA4, TYROBP, IL3, FOXQ1, LILRB2, YIPF6, LYSMD2, PTPN9, CPT1B, NAALAD2, SCMH1, CDR2, NECTIN4, PHEX, TRIM31, LY6E, PHTF1, GPR139, IQCF2, HCLS1, FCHSD1, CLIP4,
SLC35D3, TTC9B, PI4K2B, SERPINA7, ANXA1, TERF2, LRRC38, TNN, GP5, NIPSNAP2, BBX, GNB5, MARK4, GTPBP4, TWF2, NHERF4, POU3F1, GPT2, UBR4, PRKACA, TAX1BP3, ADGRF3, SLC37A4, NDUFA7

Low expression (1272):
RWDD2B, CD81, RXYLT1, TUBGCP5, SLC35B4, TGFBR1, NAT10, TNKS, GDAP1, SIRT1, GALNT10, SPATA7, PAIP2, CROT, LSM1, OR13C9, RBM45, CYB5D1, WRN, ARMC9, ACADSB, TM2D2, MRPS30, AP3M2, DDX42,
INPP5A, RBM3, PUS7L, HARS2, KREMEN1, SLC25A6, GOLGA7, CCNT1, LIN7C, NXF1, DDHD1, PDHX, CPSF6, FKBP3, NKIRAS1, EIF3M, UEVLD, CNOT6, ALKBH1, RPS13, MUM1, KLC1, TRAF6, NCOA5, MTMR9,
RNF130, FBXL2, THAP1, FNTA, RPS24, BNIP3, ATP5MC3, EEA1, UXT, NDUFA8, CCT2, WDR55, ZNF195, RP2, BDP1, EIF5, EIF4G2, NXPH2, EAPP, PQBP1, MNAT1, TBCE, SGTA, ATG2B, PWP1,
ATP6V1B2, SMARCAD1, COX6C, TPRKB, ZZEF1, TARS3, SAAL1, ZC3H14, NDUFC2, PRPF39, TBC1D10B, EIF2S1, TRIM44, DDX5, DNAJC10, GPR137B, CTR9, RAE1, CSTF3, RPL23, RUFY2, BRF2, PCM1, USP36, ANKRD40,
MARCHF8, SNRPB2, EEF2, VDAC3, EIF1B, MRPL41, ZNF408, SLC39A3, PRORP, ELOVL7, GPS1, HOOK3, CAPRIN1, IRAK1BP1, AQP11, YARS2, TRIM23, USP47, FBXO21, RPP14, CLK4, CCAR1, UBE2N, UNC13B, NPM1,
IGLV5-37, ZNF596, HARS1, PLPP5, PSMA1, ZNF30, TNRC6C, COMMD9, IMMP2L, KRTAP23-1, MTCH2, PPP2R2A, RANBP3, SAFB2, OR9Q2, POLR3A, SPTY2D1, ECD, NDUFV3, GNA13, MRPL58, CUL3, MCOLN1, RPAP3, CLN8,
MRPL21, MCPH1, PTPDC1, BCCIP, NARS2, BUB3, ATP9B, SLC46A1, SLC25A16, CD2BP2, YEATS4, PPHLN1, RPL34, LACRT, DLST, FRZB, RPS15, BCKDHB, DYNC1LI1, PHB1, ZNF346, ETNK2, DDX3X, SCRN3, SLC25A46,
MED16, GPAT4, RRM1, ERLIN2, TTC17, TSSC4, KIF18A, STRN3, CRLS1, LACTB, DIABLO, GTF2F1, RNF170, SAFB, TRIM35, DCTN4, FASTKD2, CEP135, BMS1, SCAMP4, ATP5F1D, PSMD12, FEM1C, DYDC1, THOP1,
NDUFS3, XAB2, TRMT5, SMAD5, NPC2, GMFB, SEMA3C, UXS1, RABEPK, UTP3, HERC2P2, ZC3H8, METTL2B, RPL6, COPB1, CGRRF1, ERCC6, CRYL1, ZNF81, XPA, MTMR10, RAN, FAM120B, FZR1, FANCM,
RACK1, FUNDC1, BNIP1, TIMM23, LIAS, OTUD5, EP400, HSD17B10, HECTD1, EIF2B4, EVI5, METAP2, CAPRIN2, MED7, MFAP3, PARD6G, EIF1AY, LTO1, ALS2, ARFIP2, CFAP263, BRMS1L, PSMC5, PLPBP, CANX,
MRPL27, MOCS3, WDFY3, MAPKAPK5, INTS2, WEE1, SLC25A13, OXSM, FTSJ3, ZNF480, CST9L, TMTC4, ZDHHC17, PBK, THUMPD1, POLR2L, MRPL30, PNN, MRPS16, TAOK1, RPS26, NUP98, ERO1B, STX8, ZNF343,
ATP5F1B, PDCD11, IPO7, SETD4, WDR19, ZFHX3, TOR1A, RPL9, ACACB, GIT2, PSTK, STARD5, PLEKHJ1, SRP68, MRPL42, EEF1AKMT1, FUT8, AP2B1, VPS37A, ZBTB1, NDUFV1, DCTN6, CLIC2, CER1, NSMCE3,
AP3M1, XRRA1, TFAM, ADARB1, POLB, SCGB1D4, SLC35E3, PIK3C2A, ELP3, RBM22, ACTG1, CNOT2, SUPT4H1, BRMS1, YLPM1, BAD, NDUFA12, OTUB1, CCDC47, TUSC3, CYP2U1, IMMP1L, MED6, HSPA12A, ZNF26,
SRBD1, SH3BP4, PSMA3, BTAF1, ZNF57, EIF4B, NSD3, RPS26P10, CNOT7, RAPGEF6, SEC23IP, NAP1L1, APIP, RPL36AL, SUPT6H, ZNHIT3, SLC25A17, SAR1A, TDP1, ZKSCAN3, CCDC25, BPTF, PRKAG1, CIRBP, ZNF35,
AHSA1, RBM19, MSI2, AZI2, KPNB1, GTPBP6, MLH3, PGRMC2, RBM5, ATP5ME, DPH1, OR10Z1, TTC1, PAPOLA, ZNF510, UBL3, PPIF, CHMP7, SMC1A, KRR1, FNBP4, MRE11, KIAA0753, EPB41L2, HSPA4,
IKBKB, RPS6KB1, OR10X1, MDM4, HUWE1, API5, GPX4, DIP2C, PSMB7, MAPK9, SNF8, HSPA9, MANEAL, RTL4, CLPP, LATS1, ELP1, ARID3A, ALDH9A1, PXMP4, CLASP2, EIF3F, OLA1, SLN, ZFYVE27,
UTP18, VDAC2, RAB21, ADNP, RHOB, ALG2, KMT5B, OSBPL8, RASA3, RRP12, ERCC8, GM2A, PHF20, KIF21A, EIF2B2, COX7C, BCLAF1, POLG2, CLTCL1, SLC29A1, RPS21, DYRK4, VPS13B, MORC3, GNAZ,
GTF2E2, LDHA, TUBGCP2, ZNF782, SAT2, GEMIN5, BAG4, LRRC28, ZC3H10, PDCD7, LSM6, PRDM4, RPL27A, METTL1, GPAM, BBS7, SIX1, AP4S1, RAB30, ALG14, TAAR6, DDX23, CTNNA3, TTF1, ZC3H15,
AGGF1, DEFB117, MDM2, RPL37A, EIF2B1, PTPMT1, GLO1, FEM1A, ZNF573, LARP4, PPFIA1, SF1, CUTC, BRAP, XPO7, ORMDL1, BBS5, COPS2, RPL38, ZNF557, ALG9, NEDD4, COPS4, TBC1D19, DUSP1,
TBC1D12, AADAT, DUS3L, BAG5, EIF4E3, HNRNPA1, NAP1L4, SLC35F2, WDR73, SLC25A38, ELMOD2, SDC4P, GNPNAT1, CRK, RPL35, PPP3CB, GTF3C4, RNF141, ASB12, NUP43, RBM4, ILKAP, RPP30, OR1L4, CDC42BPB,
MED17, MRPS35, CHORDC1, RAB22A, RPS5, DHX40, HSDL2, PIGG, TRAPPC4, PFDN1, TFB1M, NBPF15, CST11, NOL11, GALC, ISOC1, DENR, DALRD3, TSG101, KIFBP, SGPP1, PSMC1, ADRM1, ALG8, AP1S3,
GPHN, DDX54, LARS2, BIN3, SLC36A4, ANKRD49, ZBED5, TACC1, ILK, TMEM70, ATP2B1, RPGR, DCUN1D2, CNOT9, MRPS28, DHRSX, PANX1, GCNT1, SORD, RCHY1, POFUT3, KCTD10, NIF3L1, FBXL20, ISCU,
NUDT4, SFPQ, RPS6KB2, ASNSD1, IDE, GOSR2, NEU3, NDUFA2, ARAF, FBXO3, SBNO1, NBPF8, CAND1, ATP6V1D, ACTR10, SLC38A6, CHMP4A, LEPROTL1, KIAA0586, HELZ, TPCN2, TP53RK, FLVCR1, DUSP3, HEATR6,
GAPVD1, BZW1, CAMSAP1, TIAL1, MAX, SMPDL3A, NACA, CDK7, WAPL, EXOSC1, LRP3, GABPAP1, GNG10, ZNF548, FASTKD5, PRDM10, TTC23, PRCP, OR51V1, MED13, STXBP4, NDUFB8, JARID2, MARS2, ENTPD7,
MRPS23, AASDHPPT, BRD8, PGBD1, SOCS4, ERAL1, ZNF84, PFDN5, PPP1R12A, RPS23, ERGIC2, KCTD6, DIP2B, NOL7, SPATA20, SON, FBXO25, TRIM52, EVL, NEO1, PARD3B, YTHDF1, RNGTT, DRC8, RPA4,
TERF1, CHMP6, POLDIP2, HINT1, UBTD2, CRNKL1, MYEF2, FSTL3, BTF3, CRAT, RMND1, RPS3A, NDUFAF1, GPATCH4, APOBEC3A, SFXN4, RRP1B, QSER1, ST3GAL5, GLRX3, FRG1, PTPN11, RPL9P7, DDX51, NUCLEOLIN,
EIF4E2, CRYGS, RPL26, SCO1, LRIG3, ZNF189, KLHL11, CYP20A1, PSMD13, IGHMBP2, SMARCD1, IDH3A, FUS, TRUB2, MFAP3L, GHITM, SHQ1, EXOSC2, PSMA7, ADCYAP1, THOC3, CHCHD4, RYBP, SLC35B1, SLC27A4,
MPDU1, ZNF287, ATXN7L1, POLR2A, KLF4, DCTN5, ATP5MK, LYRM1, RNF139, BLMH, ZNF555, DIS3L2, UTP20, SLC2A13, CACNB2, PSMD1, BTBD7, ARL3, DUSP4, PPP2CA, CATSPER3, PPP1CC, PDCD6IP, MKRN2, PPP2CB,
HSD17B8, SF3B2, KIF3A, VPS29, GNPDA1, SNRPE, TMEM135, RPL7, BCDIN3D, ZNF654, WDR75, FLII, FAHD1, UBR1, RO60, CDK5R1, ZMYND19, ADNP2, PRDM11, BLTP2, GOSR1, ZNF337, NDUFB11, RGMB, XPNPEP3,
PRPF6, DOCK1, GPR155, MRPL18, XRN2, NOC3L, KIAA1143, ZNF410, GTF2H1, RPL19, NCLN, RHOBTB2, MIPEP, SLC39A9, TAF5, PPP4R3A, ATXN2, EIF1, MIS12, ABCC2, ANGEL2, PCF11, DDX6, DHX33, YAF2,
RBM39, GPRASP2, DNAAF11, NR2C1, ATP7B, TIMM22, SLC15A4, MED13L, DDX46, CRADD, TOLLIP, MARCHF7, BNIP3L, ASAH1, RPL15, SHROOM2, SETD5, IPO11, FIP1L1, YTHDF3, MIA3, COMMD10, ACAD8, UTP15, POLR2E,
COX11, CENATAC, ENPP1, ZNRD2, TTC19, CCNH, SF3A2, PPP2R5E, TRAPPC5, TTC8, C1QBP, WASHC2C, SCML2, TRIP11, WASHC2A, FSHB, TAF1B, IGLV5-52, RSRC2, VTI1B, ANKRD42, HIGD2A, SLC25A3, MFSD8, PRPF8,
RNMT, PTEN, AFF4, USP9X, RGS16, MRPL16, RAB3B, PTDSS2, SMURF2, ZSCAN21, RPL10A, ATAD5, UGDH, TULP3, AHNAK, PSMD14, BEX1, MRPL12, MEST, MRPL45, RIOK2, RBM6, RNF25, PA2G4, ZNF335,
TGFBR3, ALKBH3, CRBN, ICA1, RPL41, TFE3, CSNK1G2, ZNF621, ZNF678, RARS1, BTBD10, DHX15, IKZF5, VCF2, TCTN3, LTV1, PTPN1, ITM2C, RBM8A, PIGM, TSPAN4, RPL14, THUMPD3, ZNF251, ZCCHC9,
MAP2K4, MTX2, DICER1, NOCT, GPR39, ZNF562, SRFBP1, DNAH14, PARG, PSMC6, DUSP10, FOXK2, UST, TSEN2, RPL30, PPIL3, UBE2G1, PCNX1, ULK4, FRS2, POMP, VPS33A, MTRF1L, SLC25A32, EDARADD,
RAB24, ZNF197, ZC3H13, EXOC7, LEMD3, SUPV3L1, GPR82, FBXO16, SMYD3, POLR3F, SMAP1, MDH1B, SEMA4D, TFRC, TGFBRAP1, EXOC5, RANBP2, KAT14, LSM3, ZBTB35, PDRG1, NAXE, HECTD2, SLC20A2, LY86,
MON2, CUL5, REEP4, KIAA1586, NIN, STX7, ARL8B, PANX3, TAF4, DDX53, DYNC1H1, TBL2, SLC25A30, KHSRP, CCT7, ZNF776, POMT2, COG1, HNRNPU, MAP2K7, ZNF271P, HIF1AN, ZNF79, SERINC1, ESCO1,
RAD18, GLOD4, TNFRSF10B, SF3B1, VPS26B, TIMM9, NFKBIA, ECHS1, ABCA5, PHF8, HM13, TXNDC9, FARSB, MRPL46, AKAP7, DNAJC9, TNPO1, DOCK5, EIF4E, ZNF485, PAQR3, RPS14, ZNF561, EIF3A, ATP5PD,
UQCRQ, AGPAT5, TM9SF3, PPA1, SEC24B, ZNF99, EHD3, CEP76, CLTC, CS, LYRM7, DOT1L, F8, ZNF19, ATP5MG, TAS2R14, DPP9, GJA1, ZBTB46, LRRC59, CRTAP, IREB2, SLC38A1, TMEM161B, DYNC2H1,
DSTN, SNRPF, CMBL, ESF1, PIGB, NUP107, TMEM128, DPM1, NFRKB, HSPA8, RPS3, ZNF669, ASH2L, ANXA5, CNTROB, ERH, PNPLA4, TRAPPC6B, TMEM126A, SNW1, ZBTB44, HRAS, HSCB, DAPK3, NGDN,
JPH1, CLOCK, MTMR14, NUAK1, CST3, PRKAR1A, ZNF442, AURKA, TRIM36, GLUD1, CFAP251, SUV39H1, CCNB3, CAP2, ETFA, MAPK8IP1, ERGIC1, NDUFS1, UBE3A, ZNF670, SLC25A22, NAIP, ZNF589, DDX55, SRD5A2,
RPS12, DUSP11, DNAJB12, RRS1, PIM2, TSNAX, ISCA2, ZNF207, GLUD2, BBS10, PRDX3, HEMK2, PTCD3, MED23, UBE2D2, ECPAS, CDC23, GUCA1C, ZNF563, ZNF175, TIMM8B, HEXIM1, STIP1, SNRPD1, MARK3,
MGAT5B, PPP2R2D, MED4, TAFA2, SLC61A1, SNX2, FADD, IL6, CLNS1A, LONRF1, LCMT2, PIGH, WASHC4, PRMT5, DNAAF4, RAB11FIP2, HERC2, EXOC8, R3HCC1, DDB1, UBE2NL, ROPN1L, INTS9, SIRT6, NSD1,
OR5AS1, LYST, ELOF1, TCTN1, KCTD20, RABEP1, CLEC4A, RETSAT, ZSCAN29, TXN, TOM1L1, EDA, ARL5A, MRPL23, ZNF416, DMC1, TCF3, PRKAR2A, SKIC8, UQCRB, LMBR1, ZBTB25, GINS4, MRPL35, ERLIN1,
MRPL43, STK11, XRCC5, HSP90AB1, DNM1L, COMMD1, NPHP1, NBPF14, CCDC59, OR4D9, IFT54, MAEA, MYH10, BRIP1, MIER2, FBXW2, ACTR5, CKAP5, ZNF674, NUP35, ZBTB39, MIER3, BMI1, PSEN1, SRP54,
ADAM22, SEL1L, NDUFB1, PCMT1, DSEL, FAM24A, SP1, TWF1, NLE1, SERPINI1, CEP290, HK1, RSAD1, APPBP2, MED1, TMEM33, HIC2, IPO4, RPLP0, DUSP14, TIMM17A, SART3, DIS3L, DENND1A, WDR89,
DUSP6, ARIH1, OVGP1, CCDC69, ARID2, LYSMD3, MARK1, ATP5PF, ZMAT3, FGL1, ELOC, OR2M5, RBM11, MRPS6, ICA1L, RBM25, CHUK, TPK1, TPT1, TFB2M, RPS16, CDC26, SIM2, MRM3, YTHDC2,
VPS26A, TRNT1, FUT7, MTR, ZNF250, DDX50, ATE1, SCOC, PWWP3B, INPP5E, HNRNPA0, CAB39, RGS4, NDUFA10, SMPD1, RBBP9, NUAK2, GNA11, PLEKHA5, CTTN, RTL9, ELK1, CTNS, CHN2, PPME1,
BIRC5, MLH1, DUS1L, ALKBH7, SNX9, RWDD1, PPIL4, GATD1, TRAK2, PRMT3, IAPP, USP9Y, FRMD5, PRELID3B, MRPS7, BEX4, NCOA3, CASQ2, POLH, AMIGO2, GNAO1, DMAC2L, SLC29A3, TMEM47, EMB,
TMEM86A, ADAM32, SCAND1, GAS6, RLN1, ZNF182, PLEKHO1, POGZ, NMT2, JMJD6, DCUN1D5, LRPPRC, KCNMA1, GAB2, TRIM3, RBM24, DLEU1, INPP4A, MAP9, LRRC37B, IRAK3, EFCAB5, TCP11L1, CYFIP2, OR6W1P,
APBB1, TRIM37, EGR3, RCE1, TRPM7, WDR26, NAP1L2, TNFRSF6B, MCOLN3, ADRA1A, PSMD6, ZNF234, ANKRD20A4P, PFKFB1, NAT9, EHMT1, DPY19L3, GSR, GDF15, MPND, NECTIN3, RBPJ
